Organism: Bos taurus
Source: Gene Ontology annotations
Aspect: biological process
Evidence codes: IBA biological aspect of ancestor; IEA electronic annotation; ISS sequence or structural similarity

Genes annotated directly (2):
- COL12A1 (collagen type XII alpha 1 chain): involved in, IBA; IEA
- HMGA2 (high mobility group AT-hook 2): involved in, ISS

Genes annotated directly: involved in, IEA (18):
BRD3, COL4A2, COL7A1, FN1, INHBA, ITGA4, ITGA5, LAMA3, LAMB1, LAMB3, MIXL1, MMP14, MMP15, MMP2, MMP8, MMP9, NODAL, SETD2

Further genes annotated to more specific terms (5):
CTR9, EOMES, LEO1, PAF1, SOX17

GO term: endodermal cell differentiation
The process in which a relatively unspecialized cell acquires the specialized features of an endoderm cell, a cell of the inner of the three germ layers of the embryo.
Identifier: GO:0035987
Synonyms: endoderm cell differentiation
Parent terms: is a cell differentiation; part of endoderm formation
Child terms with annotated genes: endodermal cell fate commitment (5)
